# ZBTB32 (zinc finger and BTB domain containing 32)

Organism: Homo sapiens
Source: ChEA3 tissue library, lung
Content: genes co-expressed with the factor in samples of this tissue

Co-expressed genes (300):
BMS1P4, CASP1P2, WASHC2FP, STRIP1, RP11-23J9.7, RP11-403I13.4, YTHDF3, PPP1R2, COX7BP2, RP11-613H2.1, RP11-343C2.9, TRGV1, RP11-586K12.13, RPL23AP34, FAM238A, RP11-100G15.12, TPBGL, XX-FW81066F1.2, RP11-84A14.6, DEFB109B, RP11-477J21.2, KRT18P60, RP11-741G21.1, MRPL35P3, AC131097.4,
FXYD6-FXYD2, CYP4A26P, GPR79P, OR6U2P, IFITM4P, RP11-402G3.5, RP11-481L19.3, LGALS9DP, RP11-231C14.6, CTC-312O10.2, BCRP1, CLDN34, AC007272.3, TAS2R12P, ANTXRLP1, RP11-131M6.1, RP11-481L19.2, RP11-645C24.4, GRIFIN, PTP4A1P6, RP13-210D15.4, PFN1P4, OR5BK1P, CTD-2285G11.1, OR52H2P,
TUBA3D, RP11-672F9.1, HCG22, RP11-508N22.9, RP11-15B24.3, RP13-228J13.10, RP11-727A23.8, RP5-937E21.8, AC092835.2, NIPA2P1, ENPP7P5, RP11-605P22.1, BMS1P21, RP11-402G3.3, RP11-403I13.9, AC004381.8, AC007283.4, RP3-511B24.5, CH17-385C13.2, MED28P8, OR7E101P, FAM74A3, CCL27, AC005779.2, OR10AB1P,
OR8T1P, AC055876.1, CTC-250P20.2, REG3G, FAM25BP, RP11-848G14.2, RP11-303G3.6, CCDC196, BMS1P7, TRIM26BP, SPINK7, OR5E1P, PDZK1P1, RP11-690I21.3, AC073464.7, RP1-172H20.4, GPAA1P1, OR2A42, FAM25A, SLC71A3P, SIGLEC22P, RHOXF1P1, OR5BT1P, OR2A1, RP11-1281K21.2,
RP13-210D15.9, RP11-644F5.15, AC009120.3, IL21, AL450992.6, RP11-74M13.5, VENTXP6, OR52V1P, GS1-124K5.8, RP13-644M16.4, DPPA2P4, ACSM5P1, AC010642.2, NUP210P3, RP11-113C12.4, ENPP7P7, RP11-166N6.3, PLGLB2, BP-2171C21.2, ETDB, RP11-274B21.13, OOSP1, RP11-141C7.2, GOLGA8M, TUBA3E,
PDE4DIPP4, OR5BA1P, PLGLA, CTC-527H23.1, AC093063.2, RP11-576N17.3, PGBD4P3, AGAP13P, RP11-1280N14.3, RP11-752G15.4, ZNF512, ULK4P2, HCG27, CSPG4P5, RP11-403P17.5, RP11-382B18.5, VPS11, AC073135.8, CICP6, RP11-343C2.7, PFN1P8, RP11-123K3.4, RP11-346J10.2, PPP1R2P4, OR6E1P,
C14orf180, SVIL2P, AC144568.4, RP11-106M3.2, RP11-686G8.1, RP11-505K9.4, PYY2, AQP2, SPATA20P1, ANKRD18CP, CYP2G1P, RP11-368M16.7, PCBP2P1, LY6L, RP11-697N18.3, RP11-192N10.2, CDRT15, TSSK2, RP11-157L3.6, PZP2P, ZNF267, PARGP1, AC090774.2, PRR13P1, RNF186,
IGHE, AC018804.6, KRTAP5-2, CR848007.2, RP5-1173I20.1, ENPP7P4, AC213203.1, KIAA0040, BMS1P3, UGT2B10, HMGN2P28, RPSAP41, AL365273.1, RP11-506K19.1, PFN1P6, KRT8P47, OR56B4, ANKRD62P1, CTD-2562G15.2, RP11-322N21.2, PFN1P3, RPL23AP51, TDH, RP11-407P15.1, ACKR5,
RP11-369J21.13, MRPS6P2, RP11-295P9.13, RP11-23J9.6, RSU1P3, MYH7, DEFB109A, CTD-2649C14.1, RP11-182J1.14, RP11-986G18.3, RBBP4P2, SNX18P26, TSSK1B, KCNJ13, SMURF2P1, AC092798.2, RP11-702H23.2, NR2E3, RP11-145E5.5, DPYS, GKN3P, RP11-346M5.1, ADAM21, RP11-353N4.5, FAM151A,
AF011889.5, LINC02881, RP4-614O4.11, MBL3P, CTD-2313N18.7, HNRNPA1P62, RP4-665N4.4, RP11-213G2.1, PDXDC2P, RP11-495P10.10, AC114737.3, RP11-266K4.1, AC018735.1, FAM86FP, DFFBP1, ZNF705A, HMGN2P38, NT5C1B, AC007389.1, AP005242.1, UBE2L2, ZDHHC4P1, RP11-440I14.4, BPIFB9P, AC243587.1,
HMGN2P5, IDSP1, RP11-206L10.8, CCND2P1, AC005041.11, RP11-27I1.4, RP11-551L14.8, CLCP1, C5orf67, RP11-1305N21.3, RP11-81A22.5, RP11-340E6.1, GPR146, GCSHP3, DEFB109D, DPPA2P3, RP3-465N24.5, RNF2P1, CD99P1, LAP3, RNASE2, RPS21P4, CTD-2574D22.6, UBE2Q2P11, ENPP7P1,
CYP4F25P, CDRT15P1, CCDC150P1, MATN1, RP11-250H24.2, IRF5P1, RP11-184J23.2, RP11-50E11.2, HMGN2P35, SUGT1P2, ANTXRL, AC005822.1, AC007875.2, RPL23AP1, GJA9, RP11-392E22.5, ESRRAP2, PPP1R2P6, RP11-193F5.4, CTD-2547E10.6, RP11-342A23.1, ULK4P3, BTNL10P, CASP8AP2, SULT1A3
